Organism: Mus musculus
Source: miEAA, GO Annotations indirect mature

microRNAs (1):
mmu-miR-758-3p

microRNA set: early endosome lumen (GO:0031905)
